Organism: Rattus norvegicus
Source: Rat Genome Database disease ontology annotations
Evidence codes: IEP expression pattern; ISO sequence orthology

Genes annotated directly (5):
- Enpp1 (ectonucleotide pyrophosphatase/phosphodiesterase 1): IEP PMID:22659116
- Il6 (interleukin 6): severity, ISO PMID:23969418
- Notch1 (notch receptor 1): ISO from OMIM; ISO from ClinVar PMID:15472075; ISO PMID:16025100
- Smad6 (SMAD family member 6): ISO from ClinVar PMID:28492532
- Tbx20 (T-box transcription factor 20): ISO from ClinVar PMID:15901664

Disease: aortic valve disease 1
A bicuspid aortic valve disease that has material basis in heterozygous mutation in the NOTCH1 gene on chromosome 9q34.
Identifier: DOID:0080333
Synonyms: AOVD1
Parent terms: is a autosomal dominant disease; is a bicuspid aortic valve disease; is a congenital heart disease; is a Calcification of Aortic Valve
